# plasmanylethanolamine desaturase activity

Organism: Homo sapiens
Source: Gene Ontology annotations
Aspect: molecular function
Evidence codes: IBA biological aspect of ancestor; IDA direct assay; IEA electronic annotation; IMP mutant phenotype

Catalysis of the reaction:1-(1,2-saturated alkyl)-2-acyl-sn-glycero-3-phosphoethanolamine + 2 Fe(II)-[cytochrome b5] + 2 H+ + O2 = 1-O-(1Z-alkenyl)-2-acyl-sn-glycero-3-phosphoethanolamine + 2 Fe(III)-[cytochrome b5] + 2 H2O.

Genes annotated directly (1):
- PEDS1 (plasmanylethanolamine desaturase 1): enables, IDA PMID:31604315; IMP PMID:32209662; IEA; IBA

Identifier: GO:0050207
Synonyms: plasmenylethanolamine desaturase activity
Parent terms: is a oxidoreductase activity, acting on paired donors, with oxidation of a pair of donors resulting in the reduction of molecular oxygen to two molecules of water
